Organism: Xenopus laevis
Source: Gene Ontology annotations
Aspect: biological process
Evidence codes: IEA electronic annotation; ISS sequence or structural similarity

Genes annotated directly (1):
- tomm40.L (translocase of outer mitochondrial membrane 40 homolog L homeolog): acts upstream of or within, IEA; ISS

Genes annotated directly: acts upstream of or within, IEA (10):
tomm40l.S, pam16.L, tomm40.S, tomm20.S, tomm7.L, pam16.S, timm44.S, timm23.L, timm21.S, timm21.L

GO term: protein import into mitochondrial matrix
The import of proteins with mitochondrial targeting sequence from the cytosol across the mitochondrial outer and inner membranes into the matrix via TOM-TIM23-PAM.
Identifier: GO:0030150
Synonyms: mitochondrial matrix protein import; protein transport into mitochondrial matrix; TOM-TIM23-PAM presequence matrix import pathway
Parent terms: is a protein transmembrane import into intracellular organelle; is a protein localization to mitochondrion; is a import into the mitochondrion; is a mitochondrial protein import pathway
